Organism: Mus musculus
Source: miEAA, miRPathDB GO Biological process mature

microRNAs (1):
- mmu-miR-16-5p

microRNA set: CAMKK-AMPK signaling cascade
